# arachidonate

Organism: Homo sapiens
Source: Harmonizome dataset GeneRIF Biological Term Annotations
Set type: biological term
Association: gene-biological term associations from literature-supported statements describing functions of genes
Measurement: association by literature curation

Genes (16):
PLA2G1B, ALOX5AP, PLA2G10, ALOX12, MBOAT7, GPX4, HBEGF, PLA2G3, OXER1, CYP2J2, PLA2G4A, MAPK8, PLA2G12A, LPCAT3, PLA2G2A, ALOX5
